Organism: Homo sapiens
Source: miEAA, NPInter mature

microRNAs (7):
hsa-miR-142-3p, hsa-miR-181b-3p, hsa-miR-370-3p, hsa-miR-425-5p, hsa-miR-4262, hsa-miR-454-3p, hsa-miR-489-3p

microRNA set: NONHSAG037691
